response to electrical stimulus (GO:0051602)
Mus musculus, miEAA, GO Annotations indirect mature

microRNAs (33):
- mmu-miR-467g
- mmu-miR-3470a
- mmu-miR-149-5p
- mmu-miR-5104
- mmu-miR-340-5p
- mmu-miR-362-3p
- mmu-miR-466n-3p
- mmu-miR-297b-5p
- mmu-miR-669f-3p
- mmu-miR-1896
- mmu-let-7b-5p
- mmu-miR-34b-5p
- mmu-miR-329-3p
- mmu-miR-320-3p
- mmu-miR-466i-3p
- mmu-miR-1199-5p
- mmu-miR-466e-3p
- mmu-miR-3089-5p
- mmu-miR-378a-3p
- mmu-miR-24-3p
- mmu-miR-297b-3p
- mmu-miR-466f-3p
- mmu-miR-669m-3p
- mmu-miR-1195
- mmu-miR-590-5p
- mmu-miR-5135
- mmu-miR-216b-5p
- mmu-miR-297c-5p
- mmu-miR-467f
- mmu-miR-466a-3p
- mmu-miR-466d-3p
- mmu-miR-297a-5p
- mmu-miR-21a-5p
